Gene set: aortic disease
Species: Homo sapiens
Database: Harmonizome dataset DISEASES Curated Gene-Disease Association Evidence Scores
Description: An artery disease that is characterized by degeneration of the cells composing the aortic wall. (Human Disease Ontology, DOID_520)
Set type: disease
Association: gene-disease associations by integrating evidence from manual literature curation
Measurement: association by literature curation

Genes (10):
COL3A1, ACTA2, TGFBR2, MYH11, TGFBR1, SMAD3, MYLK, PRKG1, TGFB2, FBN1
